# lysosomal membrane (GO:0005765)

Organism: Caenorhabditis elegans
Source: WormEnrichr library GO Cellular Component AutoRIF Predicted zscore
Set type: genes predicted for the term from their co-expression with genes already linked to it

Genes (200):
olrn-1, exc-5, slo-1, T01E8.1, mpz-1, glc-3, unc-32, nep-11, kcc-2, nhr-6, kin-29, zfp-1, lin-18, C34F6.10, rbc-1, lfi-1, fbxa-24, kcnl-1, lgc-39, F32B5.7, unk-1, zfh-2, cha-1, F28C1.3, acy-4,
C26D10.6, tax-6, slo-2, hif-1, cab-1, ace-2, abts-3, rege-1, cest-26, sbt-1, lec-3, F21D12.3, dlk-1, camt-1, kvs-3, unc-43, epg-5, frpr-5, marc-5, egl-2, plc-1, B0546.3, lev-10, gcy-28, tig-2,
par-1, akap-1, nca-2, trk-1, dgk-5, eat-6, B0198.3, scd-2, ckr-2, hda-4, rimb-1, pld-1, pes-7, fbxl-1, pde-4, qui-1, klp-4, cpna-5, dnbp-1, unc-2, gbb-1, xbx-5, pde-6, T19D12.6, unc-53,
unc-73, seb-3, tbc-14, daf-5, dmsr-1, nhr-5, lim-9, amt-3, crim-1, gpa-7, kin-1, hir-1, C14A4.12, dyn-1, nep-21, cdka-1, dop-5, fmil-1, unc-36, pef-1, pdfr-1, sma-9, bar-1, daf-8, unc-9,
sipa-1, wdfy-3, unc-80, ncs-2, T12A7.2, aex-3, rbf-1, trp-2, F10E7.9, gem-1, aat-5, jip-1, exp-2, mgl-3, lin-2, ncx-4, pitp-1, F46G10.2, rhgf-1, dmsr-8, unc-14, glt-4, unc-18, egl-44, gbb-2,
nhr-88, dkf-2, kin-2, nrx-1, mrp-1, nep-26, unc-16, lin-59, T28D6.5, npr-28, hlh-30, gpcp-1, bug-1, ser-3, lin-14, unc-79, T04C9.1, rpy-1, azin-1, egl-8, vhp-1, F35B12.10, gar-2, sma-10, egl-10,
unc-7, pde-1, unc-10, unc-103, ilcr-1, clp-4, lgc-56, K02A6.3, rpm-1, nhr-45, mfsd-6, unc-104, bam-2, ncr-1, shl-1, tom-1, mig-39, nep-2, tyra-3, nhx-4, dop-2, rskn-2, tub-2, clh-2, jnk-1,
ida-1, DH11.5, R05G6.10, ptp-3, ceh-18, H10E21.5, twk-2, F32B5.6, mef-2, C44H9.5, F28E10.1, unc-49, mgl-2, Y43F8C.3, saeg-1, tpa-1, T13H5.1, K05F1.6, tps-1, F54G2.1, mca-3, unc-13, unc-58, Y71G10AR.4, Y54G2A.26
